abnormal Sertoli cell barrier morphology
Mus musculus, Mouse Genome Informatics, Mammalian Phenotype annotations of single-gene genotypes

any structural anomaly of the physical barrier found between adjacent Sertoli cells within the seminiferous tubules; the sertoli cell barrier consists of several types of cellular junctions including tight junctions, gap junctions and adhesion junctions, and divides the seminiferous tubules into the basal and apical (adluminal) compartments

Identifier: MP:0020355
Synonyms: abnormal blood-testis barrier morphology; abnormal BTB morphology; abnormal SCB morphology
Parent terms: is a abnormal seminiferous tubule epithelium morphology

Genes whose perturbation gives this phenotype (7):
- Bcl2l2 (BCL2-like 2): Bcl2l2<Gt(ROSA)41Sor>/Bcl2l2<Gt(ROSA)41Sor> PMID:11420255
- Bsg (basigin): Bsg<tm1Tmu>/Bsg<tm1Tmu> PMID:23727514
- Cldn11 (claudin 11): Cldn11<tm1Ral>/Cldn11<tm1Ral> PMID:10612400
- Mex3b (mex3 RNA binding family member B): Mex3b<tm1.2Mbld>/Mex3b<tm1.2Mbld> PMID:24803656
- Nf1 (neurofibromin 1): Nf1<Mhdadsk9>/Nf1<+> PMID:30571760
- Orai1 (ORAI calcium release-activated calcium modulator 1): Orai1<Gt(XL922)Byg>/Orai1<Gt(XL922)Byg> PMID:26969191
- Sgms1 (sphingomyelin synthase 1): Sgms1<Gt(E201D11)Wrst>/Sgms1<Gt(E201D11)Wrst> PMID:27788151
